# atopic eczema/dermatitis (non-specific)

Organism: Homo sapiens
Source: DisGeNET, all sources
Class: Disease or Syndrome

Score below 0.1, mostly text-mined (10):
- FLG (filaggrin)
- HMGB1 (high mobility group box 1)
- IFNG (interferon gamma)
- IL4 (interleukin 4)
- PDE4A (phosphodiesterase 4A)
- S100A1 (S100 calcium binding protein A1)
- CCL2 (C-C motif chemokine ligand 2)
- KATNAL1 (katanin catalytic subunit A1 like 1)
- IL33 (interleukin 33)
- RGS7BP (regulator of G protein signaling 7 binding protein)

UMLS: C0497391
